Disease: advanced sleep phase syndrome 1
Species: Drosophila melanogaster
Database: Alliance of Genome Resources disease annotations
Description: An advanced sleep phase syndrome that has material basis in heterozygous mutation in the PER2 gene on chromosome 2q37.
Identifier: DOID:0110011
Synonyms: familial advanced sleep phase syndrome 1; FASPS1; PER2-RELATED CONDITION
Parent terms: is a advanced sleep phase syndrome
Evidence codes: IEA electronic annotation

Associated genes (1):
- per (period): implicated via orthology, IEA based on PER2 (Hsa), Per2 (Mmu)
